Organism: Homo sapiens
Source: ChEA3 tissue library, lymphatic
Content: genes co-expressed with the factor in samples of this tissue

Co-expressed genes (300):
PRKACA, NRBP2, ANGPTL4, FAM20C, SLC12A7, ASPHD1, CDA, NOL3, UBALD1, GCKR, KNDC1, SDCBP2, GRB14, RP5-966M1.6, TGFBR3L, BCL3, ZNF579, MUC13, SHROOM1, SDS, FNDC4, HSF4, MROH6, OR10J6P, RASD1,
SLC16A14, SALL1, IER5L, MSRB1, RIDA, KIFC3, GHRHR, DECR2, HAL, CHRD, FBXL21P, POR, SLC17A9, MCRIP2, INHA, ABCC6, RP11-400G3.5, MST1, SLC7A2, PAEP, MMP15, GNPTG, DEFB1, ITIH4, ADSS1,
SLC67A1-AS, FOXQ1, ABCC6P1, GREM2, ECI1, PPARGC1A, PCK1, AGT, GPT2, ECHDC2, CTB-96E2.2, NNMT, IDUA, MST1L, GRAMD4, CHCHD10, FAM174C, DACT2, RARA, MRPL41, ASL, DVL1, PLIN5, CAMSAP3, ASPG,
MOGAT1, APOE, PHC2, NGEF, OAT, CYP2C18, ARSL, REEP6, SLC33A2, UCN, ATP5F1D, MTND4P19, LYPD1, H6PD, AVPI1, F10, ASS1, GPT, TRMT112P4, DNER, BDKRB1, SLC13A5, HGD, RP11-248B24.5, HYAL1,
CTH, KAAG1, APOC2, ANTKMT, ABCC2, DOK4, ZNF703, FA2H, ANKRD24, DUSP23, PIGQ, CDC42EP1, CITED4, WDR13, CPS1, ATOH7, ACNATP, SHC2, SERINC2, MGST1, HPN, NAGS, GS1-21A4.2, TMEM151A, GUCA2B,
HSD17B3, RP11-5A19.5, MAFK, TMEM150A, VASN, DIP2C-AS1, PNKD, GOLT1A, CREB3L1, GOT1, CALML6, RXRA, GK, KRT7, RP11-736N17.9, APOC1, SDSL, APCS, SLC25A18, TPPP, INAFM1, CYP2C8, NAT2, RFNG, SPIRE2,
AKR1C2, TYMP, COMTD1, SERPING1, SLC66A2, FOXA2, MATN4, RTL8C, ANO8, PNPLA2, NME4, CHST8, FAM167B, ACSS3, TMEM184A, CYP2C9, VPS9D1, ENDOG, EPS8L3, MYRF, ABCC3, NECAB3, CYP4F12, PIERCE1, LBP,
GARIN1A, PAH, CA5A, LTBR, RAB5IF, CDIPT, TPSG1, LDHD, TMEM198, SLC47A1P1, DGCR6, RAB17, ASGR2, CPTP, TESC, AGPAT2, SMOC1, CEP170B, APOB, HSPB6, NOXA1, LCAT, QTRT1, VXN, AC007325.2,
HNF1A, C8orf82, SLC67A1, ARHGEF10L, TLE6, PLPPR2, DPM3, IRX3, C4B, ASPSCR1, EPS8L2, IGFBP4, NR1H4, CFI, A1CF, TRIM8, APOC4-APOC2, FGB, RP11-704M14.2, BTBD16, C8G, PRDX6, F5, VWA1, METRN,
C4BPB, SPR, SMUG1P1, HKDC1, LCN12, GLI4, LRG1, VTN, CDHR2, MTG2, ARG1, RILP, PC, RP11-959F10.6, DRC4, SNORC, SLC25A25, TAT, RIPPLY1, ASGR1, PDE1C, GRINA, ALDH8A1, LRRC26, FN3K,
NHERF2, CTD-2108O9.4, DCDC2, TOM1, HOGA1, ACY1, LRRC73, RHOD, HPD, ABHD8, SEZ6L2, ITIH3, SDF4, PGAP6, RP11-350E12.4, LRP3, TPRN, TMEM161A, RAP2CP1, C2orf72, VAX2, SELENOO, ARL14, MATCAP1, MRPL42P4,
MPST, C4A, OSGIN1, ZNF598, TAFA5, CACNA1H, FST, RHBDD2, MIDN, MAT1A, CPLX2, CPLX1, RND1, ACMSD, TGM3, PAM16, ORM2, NAPRT, CD14, CH507-42P11.8, FGA, RTKN, TMEM176A, RDH5, NAGLU

Transcription factor: CEBPB (CCAAT enhancer binding protein beta)
